PMC5263239-mmc2.xls-Overlaps-Genes Common To Spreading MLL-AF4 In SEM And Patient Cells 43 KMT2A
Homo sapiens, Enrichr library Rummagene transcription factors

Study: PMC5263239
Set type: gene sets mined from supplementary tables of open-access papers
Resource: https://rummagene.com/

Genes (39):
LEF1 ZEB2 ZC3H12C GNAQ UBASH3B BCL11A KLRC4-KLRK1 APOLD1 IKZF1 MBNL1 EVI2B RHOH ARPP21 PAX5 CDK6 FLT3 ERG CHD2 ARID1B TGFBR2 DGKD AFF1 MEIS1 KLRK1 NR3C1
RNF220 STK17B RUNX2 IRAG2 ZCCHC7 SYK MEF2C TAPT1 JMJD1C RUNX1 PAN3 PROM1 CELF2 REEP3
